Transcription factor: FOXK1 (forkhead box K1)
Species: Homo sapiens
Database: ChEA3 tissue library, skin
Content: genes co-expressed with the factor in samples of this tissue

Co-expressed genes (300):
TNRC18, KMT2D, MAVS, PLEC, MTCL2, ZZEF1, MLLT6, RREB1, RXRA, H6PD, PKD1, PKD1P1, SEC16A, TEP1, ITPR3, HECTD4, RPTOR, KLC1, EHMT1, MECP2, SYNE3, PLEKHM1P1, EHBP1L1, KLF13, MROH1,
NUTM2D, ZFHX3, HTT, KLHL36, KDM2A, SH3PXD2A, ADCY7, TRRAP, MYO18A, NUTM2B, MPRIP, NOTCH2, NUMA1, NCOR2, MED13L, TRAPPC12, RP11-188C12.2, SKI, RP11-958N24.1, RAI1, DIP2A, TRIM56, PRRC2B, WASF2, RBM33,
VPS13D, AKAP13, KDM4B, DPP9, CLEC16A, ARHGAP27, KIAA1671, RNF213, BRD1, RP11-17E4.1, ZNF316, BCL9L, HIVEP3, WDR74, ARHGAP35, GAK, BRF1, SBF1, SRCAP, FAT2, CRTC3, TRAK1, SIK2, SUN2, RAPGEF1,
IQSEC1, AHNAK2, IKBKB, WDFY2, U51561.1, CYP3A5, NFIC, CAPN15, DAB2IP, SACK1F, HDAC4, ANKRD30BL, NLRC5, TCF20, TRAPPC10, JAG2, SMG1, TOM1L2, GRAMD4, RALGDS, NBEAL2, LAMA5, AVL9, ZBTB12BP, UBR4,
RASSF5, SBNO2, TNK2, ELK4, NPLOC4, FCGBP, FP325331.1, NPIPB4, PKD1P6, SSH1, HUWE1, TFCP2L1, PSD4, SUN1, FOSL2, PTK2B, CREBBP, SETD1B, MAPKBP1, STK10, TNS1, TBC1D2B, ARHGAP30, TRAPPC9, DIDO1,
HLA-DQA1, STIM1, FLCN, ANKLE2, STAT6, ATP6V0CP1, INTS1, MYO15B, ZNF276, TMPPE, CHFR, HERC2, RASA4, CFLAR, RP11-1212A22.1, NOTCH3, PLEKHM1, EML3, KMT2A, TMPRSS9, ARHGEF12, PHLDB1, WASH5P, STARD9, GRK2,
SLFNL1, HSPG2, PDSS1P1, PTPN3, CBX7, PEX26, CELSR2, ARHGEF1, ZNF354B, SMURF1, SPTBN2, TBC1D10A, CTD-2522E6.4, DNM2, ARID1B, CIITA, CDC42BPB, CEP170B, NOTCH2NLA, WNK1, NEURL1B, MEF2D, MARF1, NPIPB5, LENG8,
SMG1P3, SPTAN1, BAHCC1, SREBF1, URB1, FGD3, PPP1R9B, SPEN, PIEZO1, TRAF3, SLAMF1, MICAL3, RERE, MAPKAPK5, LNPEP, AKNA, DNM1P47, PHRF1, PLXNA2, TNFRSF25, CASTOR2, PDXK, LTB4R2, SZT2, ARHGEF10L,
ZMIZ1, D2HGDH, NUTM2G, YBX1P4, SLC27A1, NCOR1, TRIO, CDK12, AHDC1, ATXN1L, TTC7A, MARCKSL1P1, CASZ1, AC096921.2, NOTCH1, DYNC1H1, RP11-193I22.2, NLRP1, DBNL, ZNF652, TBC1D10C, MTMR3, NFAT5, EGFR, ANKRD13D,
ABCA2, CICP14, MAU2, TSPOAP1, BRD4, KHNYN, AHNAK, IGF1R, RP11-848G14.5, TRPM4, TSKU, TP53TG5, HERC1, MLXIP, FMNL3, ZNF264, RUNX1, AGO2, PEAK1, BAZ2A, CLASP1, SLCO2B1, MADD, CHST12, JMJD7-PLA2G4B,
CSF1R, FBXL17, PKD1P5, BEND3P3, EP300, DYRK1A, TACC2, BBS5, OSBPL5, ALOX5, RP4-756H11.4, FEM1A, TNRC6B, KREMEN1, ACSF3, GPR79P, IBA57, CHD2, OBSCN, SEBOX, ALS2CL, DOK2, CHD3, NUTM2A, SIGLEC1,
NBPF19, PLEKHG3, AMOTL1, PCNX1, CNOT12, RASEF, GATAD2A, STAB1, SEPTIN9, APOL6, KIFC3, ZBTB7B, FURIN, MS4A4E, ASXL2, DIP2B, SVIL, KDM5C, COL7A1, USP20, RNASE10, PRRC2C, RP11-680G24.4, TBC1D8, ZSWIM8
